# Slc12a5

Organism: Mus musculus
Source: miEAA, miRTarBase mature

microRNAs (3):
- mmu-miR-9-5p
- mmu-miR-136-5p
- mmu-miR-3097-5p
